Organism: Homo sapiens
Source: Harmonizome dataset GWASdb SNP-Phenotype Associations
Set type: phenotype
Association: gene-phenotype associations by manual GWAS curation
Measurement: genetic association by data aggregation from genome-wide association and other genetic association studies

Genes (438):
KLK3, MSMB, TERT, ITGA6, KLKP1, SLC45A3, HNF1B, RGS17, ZGPAT, PDLIM5, FERMT2, ZNF652, SIDT1, AFM, RFX6, MDM4, EBF2, CLPTM1L, SHROOM2, EEFSEC, TRIM8, SLC22A3, LMTK2, ATF7IP, NOTCH4,
FARP2, EHBP1, ARMC2, KLK2, THADA, ZBTB38, KCNN3, MAGED1, KCNMA1, GRHL1, CCHCR1, MLPH, FGF10, FSHR, FOXP4, LDAH, CEP152, VWDE, KLK15, ANKRD44, HARS1, IK, GNA12, CTBP2, CTNNBL1,
GLB1, SRA1, CELSR1, PLCL1, TNRC6B, TTC7A, BOLL, PTGFRN, PCDHA4, SGCD, MOB3B, UPF2, CRACD, AKAP6, PCDHA7, PCDHGA2, GRM7, CLDN11, FLJ45872, CSMD1, BAIAP2L1, RNASE9, DNAH12, ZNF385B, ZRANB1,
COQ10B, JAZF1, EVC, CTDSPL, LRP1B, ANK2, HLA-F-AS1, TSEN2, APBB3, RFTN2, PCDHGA1, HAPLN1, CACNA2D3, PKHD1, LOC63930, PRKG1, FLVCR2, PCDHA6, PCDHA1, TMTC2, ACOXL, ABLIM1, AOPEP, ZNF280B, RMDN2,
ANXA13, TNC, CCDC178, DMC1, MALRD1, KIF13A, CELA2A, SPATA16, CALCR, GLI2, EPHA10, FAM124A, ZHX3, CNNM3, SLC51A, FARP1, BIK, ADGRF2P, GTPBP1, PLEKHA7, FYCO1, PCDHA2, CLPB, ZFAND4, CNTNAP2,
DAB1, SMAD6, WWOX, TOP1, PTPRJ, CPS1, TRAPPC9, APP, KLHL32, CNTN4, IL16, SF3B1, POFUT3, GIMAP8, ATG14, RYR1, PPP2R2B, DGKB, SMYD3, NLGN1, MAP3K21, NTNG1, MAGI1, FRMD5, SUPT3H,
EGFR, SHLD1, AIG1, MDGA2, ARFGEF1, MAP2, GALNT1, SUN2, RYR2, FAM227B, GALNT14, CDH13, LMO7, ZNF827, LINC00578, PRR16, CTNNA2, DAB2IP, FRMD4A, ENAM, ELMO1, CYP2C8, ERBB4, BMPR1B, ADAMTSL3,
PCDH9, PXDNL, CHD9, NRXN3, ZNF385D, ANKFN1, TPK1, CHST11, RAB3C, IRF2BP2, ANO2, GATA2, KIF1A, FADS2, PHACTR1, RBMS3, PARD3B, NCOR2, NSF, FHIT, GRIN2B, FGF12, PTPRD, SLC9C2, LHPP,
ALPK3, SDHAF3, DEUP1, KCNJ3, AOX2P, NRG3, LPA, PAX2, SLX9, USP45, RPS6KA2, CADM1, PTPRG, RERE, HMCN2, PEX5L, DYSF, BICC1, EGFLAM, ARHGAP8, GDF3, NBEA, FADS1, SPON1, GRID2,
DCLK1, SOX5, MEMO1, LINC00540, ARMC8, ELAVL2, NAALADL2, FSTL5, ABLIM2, HERC2, FSTL4, VTI1A, NRDC, PTPRM, SLC8B1, ESRRG, LDB2, SPMIP2, EIF3E, SEZ6L, NGEF, FBLN1, SRD5A3, TFEC, ASS1,
COL13A1, C6orf89, TMEM258, HTT, MYRF, CEP112, LOC339166, KIAA1217, GBA3, DOP1A, MACROD1, SFMBT2, KIF13B, TBC1D22A, LIMCH1, MAST4, SLC8A1, TNFSF10, PLEKHH2, FRY, GARIN1B, SERPINB11, PCDH15, LOC339862, SORCS1,
AKNAD1, CADM2, HS3ST4, UMODL1, ABCC11, SCHIP1, UNC13C, DSCAM, EYS, TTC4, BTNL8, CDH12, GLIS3, ELOVL6, TMEM132D, LUZP2, SBF2, LOC728755, ASPA, UBE2W, ASTN2, ATP6V1E1, LAMA2, WHRN, NTM,
MAD1L1, KCNB1, IQCJ, ANK1, SERINC5, UST, SLX4IP, ROBO4, PLA2G4C, TOX, PELP1, MICOS10-NBL1, SRGAP1, KMO, LYN, FAM111B, SGK1, SNCA, CNTN5, RELN, CSPP1, SEMA3E, ENTREP2, PDZRN3, SCUBE1,
ARHGAP15, SCN3A, KIF16B, SLC9A9, ERC2, NUP160, MAN2B2, SAMD3, FGF6, LRP5L, FAM163A, CD38, MACROD2, SLIT1, NXPH1, CCDC174, GALNTL6, CFAP61, ATXN1, CLIC5, PADI3, IRAK3, ICAM5, CTIF, TMEM165,
SNAP25, CLOCK, ITGB2, FRMD6, ANKS1B, ABCC5, NKAIN3, OSBPL1A, SPTBN1, TRMT9B, DCAF4, LINC01621, FAT4, CFAP299, NOX4, DLGAP1, RALYL, ZNRF1, NPHS2, ARHGAP10, SDK1, FCHSD1, SH2D4B, ACER1, RAB30,
IL18, PRKCB, GRIN3A, POU6F1, BLOC1S5-TXNDC5, PDE11A, LRCH1, ABCB5, RBFOX1, MRO, GPAT3, RPTOR, STYK1, BABAM2, TMEM167A, GARNL3, PALLD, SLC35D4, TLL1, GBP3, TEAD1, ALK, HS6ST3, ADAM23, ZFAT,
RNF141, NFIA, TACC2, UBE2S, OPRD1, E2F5, PDE4D, FASTKD4, CDKAL1, DOCK1, MBD5, LRRCC1, SCOC, SMAGP, KIAA0825, RPSAP52, MED12L, SCN9A, AUTS2, CAP2, MAPK4, FGF5, GPN1, RBFOX3, CUL5,
MICAL3, CS, SFXN1, DACH2, FMNL2, SND1, LOC145845, VWF, RNF103-CHMP3, R3HDM1, ADAMTS9, IL1RAPL1, MLLT3

Gene list: prostate neoplasm
A male reproductive organ cancer that is located_in the prostate. (Human Disease Ontology, DOID_10283)
Link: http://jjwanglab.org/gwasdb/gwasdb2/gwasdb2/go_trait/HP:0100787
